Vulvar Neoplasms
Homo sapiens, DisGeNET, all sources

UMLS: C0042995
Class: Neoplastic Process

Score 0.1 to 0.3 (1):
TP53

Score below 0.1, mostly text-mined (6):
- PTGS2 (prostaglandin-endoperoxide synthase 2)
- CA9 (carbonic anhydrase 9)
- CASP3 (caspase 3)
- CRP (C-reactive protein)
- NTRK3 (neurotrophic receptor tyrosine kinase 3)
- SMARCB1 (SWI/SNF related BAF chromatin remodeling complex subunit B1)
